# Neurodevelopmental Disorder with Alopecia and Brain Abnormalities

Organism: Homo sapiens
Source: Rat Genome Database disease ontology annotations
Evidence codes: IAGP association of genotype and phenotype

Genes annotated directly (1):
- ODC1 (ornithine decarboxylase 1): IAGP from ClinVar; IAGP from OMIM; IAGP from ClinVar PMID:25741868

Identifier: DOID:9003013
Synonyms: BABS; Bachmann-Bupp syndrome; NEDABA; Neurodevelopmental disorder with alopecia and brain imaging abnormalities; ODC1-RELATED CONDITION
Parent terms: is a Neurodevelopmental Disorders; is a Nervous System Malformations; is a alopecia
